microRNA set: GO0019430 removal of superoxide radicals
Species: Rattus norvegicus
Database: miEAA, miRWalk GO mature

microRNAs (1):
- rno-miR-145-5p
